# transmedullary neuron Tm28

Organism: Drosophila melanogaster
Source: Alliance of Genome Resources curated wild-type expression

Transmedullary wide-field neuron that terminates in lobula layer with bleb-type arborizations. It displays fine arborizations in medulla layers M2 and M3 (Morante and Desplan, 2008; Fischbach and Dittrich, 1989).

Genes expressed here (1):
- ap (apterous): (adult stage, in situ reporter) PMID:18403201

Identifier: FBbt:00003816
Synonyms: Tm28
Parent terms: is a wide field transmedullary neuron
